Disease: Webb-Dattani syndrome
Species: Homo sapiens
Database: GenCC gene-disease validity submissions
Identifier: MONDO:0014404

Genes (1):
- ARNT2 (aryl hydrocarbon receptor nuclear translocator 2): strong (autosomal recessive, Labcorp Genetics (formerly Invitae)) PMID:11381139 PMID:24022475; limited (autosomal recessive, G2P) PMID:24022475; moderate (autosomal recessive, PanelApp Australia) PMID:11381139 PMID:24022475
